GO term: response to histamine
Species: Rattus norvegicus
Database: Gene Ontology annotations
Description: Any process that results in a change in state or activity of a cell or an organism (in terms of movement, secretion, enzyme production, gene expression, etc.) as a result of a histamine stimulus. Histamine, the biogenic amine 2-(1H-imidazol-4-yl)ethanamine, is involved in local immune responses as well as regulating physiological function in the gut and acting as a neurotransmitter.
Identifier: GO:0034776
Synonyms: response to histamine stimulus
Parent terms: is a response to nitrogen compound
Child terms with annotated genes: cellular response to histamine (9); histamine secretion mediated by immunoglobulin (1)
Aspect: biological process
Evidence codes: IEA electronic annotation; ISO sequence orthology

Genes annotated directly (4):
- Drd2 (dopamine receptor D2): involved in, IEA; ISO
- Drd3 (dopamine receptor D3): involved in, ISO
- Cracr2a (calcium release activated channel regulator 2A): involved in, ISO
- Drd4 (dopamine receptor D4): involved in, ISO

Further genes annotated to more specific terms (10):
Gabrb2, Gabrb3, Gabrb1, Gabrg2, Diaph1, Fgfr1, Hrh1, Rab44, Gabra1, Hrh2
